Phenotype: resistance to chemicals: increased (micafungin)
Species: Saccharomyces cerevisiae S288C
Database: Saccharomyces Genome Database phenotype annotations
Parent terms: is a resistance to chemicals: increased

Genes whose perturbation gives this phenotype (464):
- ABD1: conditional, systematic mutation set PMID:36192463
- ACT1: conditional, systematic mutation set PMID:36192463
- AFG2: conditional, systematic mutation set PMID:36192463
- ALG1: conditional, systematic mutation set PMID:36192463
- ALG13: conditional, systematic mutation set PMID:36192463
- AME1: conditional, systematic mutation set PMID:36192463
- AOS1: conditional, systematic mutation set PMID:36192463
- APC1: conditional, systematic mutation set PMID:36192463
- APC4: conditional, systematic mutation set PMID:36192463
- ARB1: conditional, systematic mutation set PMID:36192463
- ARC35: conditional, systematic mutation set PMID:36192463
- ARC40: conditional, systematic mutation set PMID:36192463
- ARP2: conditional, systematic mutation set PMID:36192463
- ARP7: conditional, systematic mutation set PMID:36192463
- ASA1: conditional, systematic mutation set PMID:36192463
- ASK1: conditional, systematic mutation set PMID:36192463
- ATM1: conditional, systematic mutation set PMID:36192463
- ATP16 (F1F0 ATP synthase subunit delta): conditional, systematic mutation set PMID:36192463
- AVO1: conditional, systematic mutation set PMID:36192463
- BCD1: conditional, systematic mutation set PMID:36192463
- BCP1: conditional, systematic mutation set PMID:36192463
- BDP1 (transcription factor TFIIIB subunit BDP1): conditional, systematic mutation set PMID:36192463
- BIG1: conditional, systematic mutation set PMID:36192463
- BOS1: conditional, systematic mutation set PMID:36192463
- BPL1: conditional, systematic mutation set PMID:36192463
- BRF1: conditional, systematic mutation set PMID:36192463
- BRL1: conditional, systematic mutation set PMID:36192463
- BRN1: conditional, systematic mutation set PMID:36192463
- BRR6: conditional, systematic mutation set PMID:36192463
- BUR6: conditional, systematic mutation set PMID:36192463
- CAB1: conditional, systematic mutation set PMID:36192463
- CAB5: conditional, systematic mutation set PMID:36192463
- CBF2: conditional, systematic mutation set PMID:36192463
- CBF5: conditional, systematic mutation set PMID:36192463
- CBK1: conditional, systematic mutation set PMID:36192463
- CCA1: conditional, systematic mutation set PMID:36192463
- CCT5: conditional, systematic mutation set PMID:36192463
- CDC1: conditional, systematic mutation set PMID:36192463
- CDC11: conditional, systematic mutation set PMID:36192463
- CDC12: conditional, systematic mutation set PMID:36192463
- CDC14: conditional, systematic mutation set PMID:36192463
- CDC15: conditional, systematic mutation set PMID:36192463
- CDC16: conditional, systematic mutation set PMID:36192463
- CDC21: conditional, systematic mutation set PMID:36192463
- CDC26: conditional, systematic mutation set PMID:36192463
- CDC37: conditional, systematic mutation set PMID:36192463
- CDC4: conditional, systematic mutation set PMID:36192463
- CDC45: conditional, systematic mutation set PMID:36192463
- CDC48: conditional, systematic mutation set PMID:36192463
- CDC60: conditional, systematic mutation set PMID:36192463
- CDC9: conditional, systematic mutation set PMID:36192463
- CDS1: conditional, systematic mutation set PMID:36192463
- CEF1: conditional, systematic mutation set PMID:36192463
- CEG1: conditional, systematic mutation set PMID:36192463
- CEP3: conditional, systematic mutation set PMID:36192463
- CET1 (polynucleotide 5'-phosphatase): conditional, systematic mutation set PMID:36192463
- CFT2: conditional, systematic mutation set PMID:36192463
- CHS2: conditional, systematic mutation set PMID:36192463
- CKS1: conditional, systematic mutation set PMID:36192463
- CMD1: conditional, systematic mutation set PMID:36192463
- CNS1: conditional, systematic mutation set PMID:36192463
- COF1 (cofilin): conditional, systematic mutation set PMID:36192463
- COG2: conditional, systematic mutation set PMID:36192463
- COG4: conditional, systematic mutation set PMID:36192463
- COP1: conditional, systematic mutation set PMID:36192463
- CSE4: conditional, systematic mutation set PMID:36192463
- CTF13: conditional, systematic mutation set PMID:36192463
- CWC2: conditional, systematic mutation set PMID:36192463
- CWC24: conditional, systematic mutation set PMID:36192463
- CYR1: conditional, systematic mutation set PMID:36192463
- DAM1 (Dam1p): conditional, systematic mutation set PMID:36192463
- DBF2: conditional, systematic mutation set PMID:36192463
- DBP10: conditional, systematic mutation set PMID:36192463
- DBP9: conditional, systematic mutation set PMID:36192463
- DCP1: conditional, systematic mutation set PMID:36192463
- DCP2 (decapping enzyme complex catalytic subunit): conditional, systematic mutation set PMID:36192463
- DED1: conditional, systematic mutation set PMID:36192463
- DED81: conditional, systematic mutation set PMID:36192463
- DIM1: conditional, systematic mutation set PMID:36192463
- DOP1: conditional, systematic mutation set PMID:36192463
- DPS1: conditional, systematic mutation set PMID:36192463
- DUT1: conditional, systematic mutation set PMID:36192463
- ECM16: conditional, systematic mutation set PMID:36192463
- ECO1 (Eco1p): conditional, systematic mutation set PMID:36192463
- EMG1: conditional, systematic mutation set PMID:36192463
- EMW1 (tetratricopeptide repeat-containing protein EMW1): conditional, systematic mutation set PMID:36192463
- ENP1: conditional, systematic mutation set PMID:36192463
- ENP2: conditional, systematic mutation set PMID:36192463
- ERG10: conditional, systematic mutation set PMID:36192463
- ERG12: conditional, systematic mutation set PMID:36192463
- ERG20: conditional, systematic mutation set PMID:36192463
- ERG7: conditional, systematic mutation set PMID:36192463
- ERG8: conditional, systematic mutation set PMID:36192463
- ERO1: conditional, systematic mutation set PMID:36192463
- ESA1: conditional, systematic mutation set PMID:36192463
- ESF1 (pre-rRNA-processing protein ESF1): conditional, systematic mutation set PMID:36192463
- ESF2: conditional, systematic mutation set PMID:36192463
- EXO70: conditional, systematic mutation set PMID:36192463
- FAD1: conditional, systematic mutation set PMID:36192463
- FAF1: conditional, systematic mutation set PMID:36192463
- FAL1: conditional, systematic mutation set PMID:36192463
- FAS2: conditional, systematic mutation set PMID:36192463
- FCF1 (rRNA-processing protein FCF1): conditional, systematic mutation set PMID:36192463
- FHL1: conditional, systematic mutation set PMID:36192463
- FKS1: unspecified, classical genetics, 16-fold elevated minimum inhibitory concentration (MIC) PMID:18443110
- FMN1: conditional, systematic mutation set PMID:36192463
- FRQ1: conditional, systematic mutation set PMID:36192463
- FUR1: conditional, systematic mutation set PMID:36192463
- GAA1: conditional, systematic mutation set PMID:36192463
- GAB1: conditional, systematic mutation set PMID:36192463
- GCD1: conditional, systematic mutation set PMID:36192463
- GCD10: conditional, systematic mutation set PMID:36192463
- GCD6: conditional, systematic mutation set PMID:36192463
- GLE1 (nucleoporin GLE1): conditional, systematic mutation set PMID:36192463
- GLN4: conditional, systematic mutation set PMID:36192463
- GNA1: conditional, systematic mutation set PMID:36192463
- GPI1: conditional, systematic mutation set PMID:36192463
- GPI10: conditional, systematic mutation set PMID:36192463
- GPI11 (mannose-ethanolamine phosphotransferase GPI11): conditional, systematic mutation set PMID:36192463
- GPI12: conditional, systematic mutation set PMID:36192463
- GPI15: conditional, systematic mutation set PMID:36192463
- GPI16: conditional, systematic mutation set PMID:36192463
- GPI17: conditional, systematic mutation set PMID:36192463
- GPI18: conditional, systematic mutation set PMID:36192463
- GPI19: conditional, systematic mutation set PMID:36192463
- GPI2: conditional, systematic mutation set PMID:36192463
- GPI8: conditional, systematic mutation set PMID:36192463
- GRS1: conditional, systematic mutation set PMID:36192463
- GSP1: conditional, systematic mutation set PMID:36192463
- GUK1: conditional, systematic mutation set PMID:36192463
- GUS1: conditional, systematic mutation set PMID:36192463
- GWT1: conditional, systematic mutation set PMID:36192463
- HEM1 (5-aminolevulinate synthase): conditional, systematic mutation set PMID:36192463
- HEM12: conditional, systematic mutation set PMID:36192463
- HEM15: conditional, systematic mutation set PMID:36192463
- HSH49: conditional, systematic mutation set PMID:36192463
- HSP60: conditional, systematic mutation set PMID:36192463
- HYP2: conditional, systematic mutation set PMID:36192463
- ILS1: conditional, systematic mutation set PMID:36192463
- ILV3: conditional, systematic mutation set PMID:36192463
- IMP3 (snoRNA-binding rRNA-processing protein IMP3): conditional, systematic mutation set PMID:36192463
- INN1: conditional, systematic mutation set PMID:36192463
- IPI3: conditional, systematic mutation set PMID:36192463
- IPL1: conditional, systematic mutation set PMID:36192463
- IRA1: conditional, systematic mutation set PMID:36192463
- ISD11 (Isd11p): conditional, systematic mutation set PMID:36192463
- KAP95: conditional, systematic mutation set PMID:36192463
- KAR2 (Hsp70 family ATPase KAR2): conditional, systematic mutation set PMID:36192463
- KEG1: conditional, systematic mutation set PMID:36192463
- KIN28: conditional, systematic mutation set PMID:36192463
- KOG1: conditional, systematic mutation set PMID:36192463
- KRE33: conditional, systematic mutation set PMID:36192463
- KRE5: conditional, systematic mutation set PMID:36192463
- KRE9: conditional, systematic mutation set PMID:36192463
- KRR1: conditional, systematic mutation set PMID:36192463
- KRS1: conditional, systematic mutation set PMID:36192463
- LAS17: conditional, systematic mutation set PMID:36192463
- LCB1: conditional, systematic mutation set PMID:36192463
- LCB2: conditional, systematic mutation set PMID:36192463
- LTO1: conditional, systematic mutation set PMID:36192463
- MAK11: conditional, systematic mutation set PMID:36192463
- MAK21: conditional, systematic mutation set PMID:36192463
- MAK5: conditional, systematic mutation set PMID:36192463
- MAS2 (mitochondrial-processing protease subunit alpha): conditional, systematic mutation set PMID:36192463
- MCD4: conditional, systematic mutation set PMID:36192463
- MCM1: conditional, systematic mutation set PMID:36192463
- MCM10: conditional, systematic mutation set PMID:36192463
- MCM2: conditional, systematic mutation set PMID:36192463
- MCM7: conditional, systematic mutation set PMID:36192463
- MED4: conditional, systematic mutation set PMID:36192463
- MED6: conditional, systematic mutation set PMID:36192463
- MED7: conditional, systematic mutation set PMID:36192463
- MES1: conditional, systematic mutation set PMID:36192463
- MET30: conditional, systematic mutation set PMID:36192463
- MET4: conditional, systematic mutation set PMID:36192463
- MEX67: conditional, systematic mutation set PMID:36192463
- MGE1: conditional, systematic mutation set PMID:36192463
- MIF2: conditional, systematic mutation set PMID:36192463
- MMS21: conditional, systematic mutation set PMID:36192463
- MNP1: conditional, systematic mutation set PMID:36192463
- MOB1: conditional, systematic mutation set PMID:36192463
- MOT1 (DNA-binding ATPase): conditional, systematic mutation set PMID:36192463
- MPS1: conditional, systematic mutation set PMID:36192463
- MRS6: conditional, systematic mutation set PMID:36192463
- MSL5: conditional, systematic mutation set PMID:36192463
- MTW1: conditional, systematic mutation set PMID:36192463
- MVD1: conditional, systematic mutation set PMID:36192463
- NBP1: conditional, systematic mutation set PMID:36192463
- NEO1: conditional, systematic mutation set PMID:36192463
- NET1: conditional, systematic mutation set PMID:36192463
- NFS1 (cysteine desulfurase): conditional, systematic mutation set PMID:36192463
- NHP2: conditional, systematic mutation set PMID:36192463
- NIP1: conditional, systematic mutation set PMID:36192463
- NNF1: conditional, systematic mutation set PMID:36192463
- NOC2: conditional, systematic mutation set PMID:36192463
- NOC4 (ribosome biosynthesis protein NOC4): conditional, systematic mutation set PMID:36192463
- NOG1: conditional, systematic mutation set PMID:36192463
- NOP14: conditional, systematic mutation set PMID:36192463
- NOP15: conditional, systematic mutation set PMID:36192463
- NOP2: conditional, systematic mutation set PMID:36192463
- NOP56: conditional, systematic mutation set PMID:36192463
- NOP58: conditional, systematic mutation set PMID:36192463
- NOP8: conditional, systematic mutation set PMID:36192463
- NPA3 (GTPase NPA3): conditional, systematic mutation set PMID:36192463
- NSA1: conditional, systematic mutation set PMID:36192463
- NSE1: conditional, systematic mutation set PMID:36192463
- NSE3: conditional, systematic mutation set PMID:36192463
- NSE4: conditional, systematic mutation set PMID:36192463
- NSL1: conditional, systematic mutation set PMID:36192463
- NSP1: conditional, systematic mutation set PMID:36192463
- NUD1: conditional, systematic mutation set PMID:36192463
- NUF2: conditional, systematic mutation set PMID:36192463
- NUP145: conditional, systematic mutation set PMID:36192463
- NUP49: conditional, systematic mutation set PMID:36192463
- NUP57 (FG-nucleoporin NUP57): conditional, systematic mutation set PMID:36192463
- NUP82: conditional, systematic mutation set PMID:36192463
- NUS1: conditional, systematic mutation set PMID:36192463
- OLE1: conditional, systematic mutation set PMID:36192463
- ORC2: conditional, systematic mutation set PMID:36192463
- ORC4: conditional, systematic mutation set PMID:36192463
- ORC5: conditional, systematic mutation set PMID:36192463
- ORC6: conditional, systematic mutation set PMID:36192463
- OST1: conditional, systematic mutation set PMID:36192463
- PAM16: conditional, systematic mutation set PMID:36192463
- PAM18: conditional, systematic mutation set PMID:36192463
- PAP1 (polynucleotide adenylyltransferase PAP1): conditional, systematic mutation set PMID:36192463
- PDI1: conditional, systematic mutation set PMID:36192463
- PDS1: conditional, systematic mutation set PMID:36192463
- PDS5: conditional, systematic mutation set PMID:36192463
- PGA1: conditional, systematic mutation set PMID:36192463
- PGA2: conditional, systematic mutation set PMID:36192463
- PGA3: conditional, systematic mutation set PMID:36192463
- PGK1: conditional, systematic mutation set PMID:36192463
- PGS1: conditional, systematic mutation set PMID:36192463
- PHS1: conditional, systematic mutation set PMID:36192463
- PIK1: conditional, systematic mutation set PMID:36192463
- PLP2: conditional, systematic mutation set PMID:36192463
- PMI40: conditional, systematic mutation set PMID:36192463
- PNO1: conditional, systematic mutation set PMID:36192463
- POB3: conditional, systematic mutation set PMID:36192463
- POL1: conditional, systematic mutation set PMID:36192463
- POL3: conditional, systematic mutation set PMID:36192463
- POL30: conditional, systematic mutation set PMID:36192463
- POL31: conditional, systematic mutation set PMID:36192463
- POL5: conditional, systematic mutation set PMID:36192463
- POP1: conditional, systematic mutation set PMID:36192463
- POP3: conditional, systematic mutation set PMID:36192463
- POP6: conditional, systematic mutation set PMID:36192463
- PRE2: conditional, systematic mutation set PMID:36192463
- PRE5: conditional, systematic mutation set PMID:36192463
- PRI1: conditional, systematic mutation set PMID:36192463
- PRI2: conditional, systematic mutation set PMID:36192463
- PRO3: conditional, systematic mutation set PMID:36192463
- PRP11: conditional, systematic mutation set PMID:36192463
- PRP16: conditional, systematic mutation set PMID:36192463
- PRP2: conditional, systematic mutation set PMID:36192463
- PRP24: conditional, systematic mutation set PMID:36192463
- PRP3: conditional, systematic mutation set PMID:36192463
- PRP31: conditional, systematic mutation set PMID:36192463
- PRP4: conditional, systematic mutation set PMID:36192463
- PRP40: conditional, systematic mutation set PMID:36192463
- PRP45: conditional, systematic mutation set PMID:36192463
- PRP9: conditional, systematic mutation set PMID:36192463
- PRT1 (translation initiation factor eIF3 core subunit b): conditional, systematic mutation set PMID:36192463
- PSA1: conditional, systematic mutation set PMID:36192463
- PSF1: conditional, systematic mutation set PMID:36192463
- PSF2: conditional, systematic mutation set PMID:36192463
- PUP1: conditional, systematic mutation set PMID:36192463
- PWP1: conditional, systematic mutation set PMID:36192463
- PZF1: conditional, systematic mutation set PMID:36192463
- RAM1: conditional, systematic mutation set PMID:36192463
- RAP1: conditional, systematic mutation set PMID:36192463
- RBA50: conditional, systematic mutation set PMID:36192463
- RCL1: conditional, systematic mutation set PMID:36192463
- RDS3: conditional, systematic mutation set PMID:36192463
- RER2: conditional, systematic mutation set PMID:36192463
- RET1: conditional, systematic mutation set PMID:36192463
- RET2: conditional, systematic mutation set PMID:36192463
- RET3: conditional, systematic mutation set PMID:36192463
- RFA2: conditional, systematic mutation set PMID:36192463
- RFA3: conditional, systematic mutation set PMID:36192463
- RFC2: conditional, systematic mutation set PMID:36192463
- RFT1: conditional, systematic mutation set PMID:36192463
- RGR1: conditional, systematic mutation set PMID:36192463
- RIO1: conditional, systematic mutation set PMID:36192463
- RIO2: conditional, systematic mutation set PMID:36192463
- RIX7: conditional, systematic mutation set PMID:36192463
- RKI1: conditional, systematic mutation set PMID:36192463
- RLI1: conditional, systematic mutation set PMID:36192463
- RLP24: conditional, systematic mutation set PMID:36192463
- RLP7: conditional, systematic mutation set PMID:36192463
- RNA1 (GTPase-activating protein RNA1): conditional, systematic mutation set PMID:36192463
- RNA14: conditional, systematic mutation set PMID:36192463
- RNT1: conditional, systematic mutation set PMID:36192463
- ROX3: conditional, systematic mutation set PMID:36192463
- RPA135: conditional, systematic mutation set PMID:36192463
- RPA190: conditional, systematic mutation set PMID:36192463
- RPA43: conditional, systematic mutation set PMID:36192463
- RPB10: conditional, systematic mutation set PMID:36192463
- RPB8: conditional, systematic mutation set PMID:36192463
- RPC31: conditional, systematic mutation set PMID:36192463
- RPC34: conditional, systematic mutation set PMID:36192463
- RPC82: conditional, systematic mutation set PMID:36192463
- RPF2: conditional, systematic mutation set PMID:36192463
- RPG1: conditional, systematic mutation set PMID:36192463
- RPL15A: conditional, systematic mutation set PMID:36192463
- RPL17A: conditional, systematic mutation set PMID:36192463
- RPL33A: conditional, systematic mutation set PMID:36192463
- RPL42A: conditional, systematic mutation set PMID:36192463
- RPM2: conditional, systematic mutation set PMID:36192463
- RPN2: conditional, systematic mutation set PMID:36192463
- RPN5: conditional, systematic mutation set PMID:36192463
- RPN6: conditional, systematic mutation set PMID:36192463
- RPN7: conditional, systematic mutation set PMID:36192463
- RPO21: conditional, systematic mutation set PMID:36192463
- RPO31: conditional, systematic mutation set PMID:36192463
- RPP0: conditional, systematic mutation set PMID:36192463
- RPR2: conditional, systematic mutation set PMID:36192463
- RPS13: conditional, systematic mutation set PMID:36192463
- RPS15: conditional, systematic mutation set PMID:36192463
- RPS31: conditional, systematic mutation set PMID:36192463
- RPT3: conditional, systematic mutation set PMID:36192463
- RRN3: conditional, systematic mutation set PMID:36192463
- RRN7: conditional, systematic mutation set PMID:36192463
- RRP1: conditional, systematic mutation set PMID:36192463
- RRP17: conditional, systematic mutation set PMID:36192463
- RRP4: conditional, systematic mutation set PMID:36192463
- RRP42: conditional, systematic mutation set PMID:36192463
- RRP43: conditional, systematic mutation set PMID:36192463
- RRP45: conditional, systematic mutation set PMID:36192463
- RRP5: conditional, systematic mutation set PMID:36192463
- RRP9: conditional, systematic mutation set PMID:36192463
- RRS1: conditional, systematic mutation set PMID:36192463
- RSC3: conditional, systematic mutation set PMID:36192463
- RSC58: conditional, systematic mutation set PMID:36192463
- RSE1: conditional, systematic mutation set PMID:36192463
- RSM10: conditional, systematic mutation set PMID:36192463
- RSP5: conditional, systematic mutation set PMID:36192463
- RTS2: conditional, systematic mutation set PMID:36192463
- RVB1: conditional, systematic mutation set PMID:36192463
- RVB2: conditional, systematic mutation set PMID:36192463
- SAM35: conditional, systematic mutation set PMID:36192463
- SAM50: conditional, systematic mutation set PMID:36192463
- SCC2: conditional, systematic mutation set PMID:36192463
- SCC4: conditional, systematic mutation set PMID:36192463
- SCL1: conditional, systematic mutation set PMID:36192463
- SDS22: conditional, systematic mutation set PMID:36192463
- SEC12: conditional, systematic mutation set PMID:36192463
- SEC13: conditional, systematic mutation set PMID:36192463
- SEC16: conditional, systematic mutation set PMID:36192463
- SEC17: conditional, systematic mutation set PMID:36192463
- SEC18: conditional, systematic mutation set PMID:36192463
- SEC20: conditional, systematic mutation set PMID:36192463
- SEC23: conditional, systematic mutation set PMID:36192463
- SEC31: conditional, systematic mutation set PMID:36192463
- SEC39: conditional, systematic mutation set PMID:36192463
- SEC59: conditional, systematic mutation set PMID:36192463
- SEC6: conditional, systematic mutation set PMID:36192463
- SEC62: conditional, systematic mutation set PMID:36192463
- SEC63: conditional, systematic mutation set PMID:36192463
- SEC65: conditional, systematic mutation set PMID:36192463
- SEN1: conditional, systematic mutation set PMID:36192463
- SEN15: conditional, systematic mutation set PMID:36192463
- SEN2: conditional, systematic mutation set PMID:36192463
- SEN54: conditional, systematic mutation set PMID:36192463
- SFT1: conditional, systematic mutation set PMID:36192463
- SGD1: conditional, systematic mutation set PMID:36192463
- SHQ1: conditional, systematic mutation set PMID:36192463
- SKI6 (exosome non-catalytic core subunit SKI6): conditional, systematic mutation set PMID:36192463
- SLD3: conditional, systematic mutation set PMID:36192463
- SLY1: conditional, systematic mutation set PMID:36192463
- SMC3: conditional, systematic mutation set PMID:36192463
- SMC6 (DNA repair protein SMC6): conditional, systematic mutation set PMID:36192463
- SMD1: conditional, systematic mutation set PMID:36192463
- SMD2: conditional, systematic mutation set PMID:36192463
- SMD3: conditional, systematic mutation set PMID:36192463
- SME1 (mRNA splicing protein SME1): conditional, systematic mutation set PMID:36192463
- SMP3: conditional, systematic mutation set PMID:36192463
- SMT3: conditional, systematic mutation set PMID:36192463
- SNU114: conditional, systematic mutation set PMID:36192463
- SNU13: conditional, systematic mutation set PMID:36192463
- SNU56: conditional, systematic mutation set PMID:36192463
- SNU71: conditional, systematic mutation set PMID:36192463
- SOF1: conditional, systematic mutation set PMID:36192463
- SPB1: conditional, systematic mutation set PMID:36192463
- SPC110: conditional, systematic mutation set PMID:36192463
- SPC25: conditional, systematic mutation set PMID:36192463
- SPC3 (signal peptidase complex subunit SPC3): conditional, systematic mutation set PMID:36192463
- SPC34 (Spc34p): conditional, systematic mutation set PMID:36192463
- SPN1: conditional, systematic mutation set PMID:36192463
- SPP382: conditional, systematic mutation set PMID:36192463
- SPT15: conditional, systematic mutation set PMID:36192463
- SPT16: conditional, systematic mutation set PMID:36192463
- SRB6: conditional, systematic mutation set PMID:36192463
- SRM1: conditional, systematic mutation set PMID:36192463
- SRP1: conditional, systematic mutation set PMID:36192463
- SRP101: conditional, systematic mutation set PMID:36192463
- SRP21: conditional, systematic mutation set PMID:36192463
- SRP68: conditional, systematic mutation set PMID:36192463
- SRP72: conditional, systematic mutation set PMID:36192463
- SSS1: conditional, systematic mutation set PMID:36192463
- STN1: conditional, systematic mutation set PMID:36192463
- STS1: conditional, systematic mutation set PMID:36192463
- STT3: conditional, systematic mutation set PMID:36192463
- STU1: conditional, systematic mutation set PMID:36192463
- STU2 (Stu2p): conditional, systematic mutation set PMID:36192463
- SUI2: conditional, systematic mutation set PMID:36192463
- SWC4: conditional, systematic mutation set PMID:36192463
- TAD2 (tRNA(adenine34) deaminase): conditional, systematic mutation set PMID:36192463
- TAF1: conditional, systematic mutation set PMID:36192463
- TAF5: conditional, systematic mutation set PMID:36192463
- TAF7: conditional, systematic mutation set PMID:36192463
- TBF1: conditional, systematic mutation set PMID:36192463
- TEL2: conditional, systematic mutation set PMID:36192463
- TFA1: conditional, systematic mutation set PMID:36192463
- TFB1: conditional, systematic mutation set PMID:36192463
- TFB2: conditional, systematic mutation set PMID:36192463
- TFC1: conditional, systematic mutation set PMID:36192463
- TFC3: conditional, systematic mutation set PMID:36192463
- TFC4: conditional, systematic mutation set PMID:36192463
- TFC6: conditional, systematic mutation set PMID:36192463
- TFC8: conditional, systematic mutation set PMID:36192463
- THG1: conditional, systematic mutation set PMID:36192463
- TIF35: conditional, systematic mutation set PMID:36192463
- TIF6: conditional, systematic mutation set PMID:36192463
- TIM22: conditional, systematic mutation set PMID:36192463
- TIM23: conditional, systematic mutation set PMID:36192463
- TIM44: conditional, systematic mutation set PMID:36192463
- TLG1: conditional, systematic mutation set PMID:36192463
- TOM22 (Tom22p): conditional, systematic mutation set PMID:36192463
- TOM40: conditional, systematic mutation set PMID:36192463
- TPI1: conditional, systematic mutation set PMID:36192463
- TRM112: conditional, systematic mutation set PMID:36192463
- TRS130: conditional, systematic mutation set PMID:36192463
- TRZ1: conditional, systematic mutation set PMID:36192463
- TSC10: conditional, systematic mutation set PMID:36192463
- UBA2: conditional, systematic mutation set PMID:36192463
- UFD1: conditional, systematic mutation set PMID:36192463
- UFE1: conditional, systematic mutation set PMID:36192463
- ULP1: conditional, systematic mutation set PMID:36192463
- URB2: conditional, systematic mutation set PMID:36192463
- USE1: conditional, systematic mutation set PMID:36192463
- UTP13: conditional, systematic mutation set PMID:36192463
- UTP15: conditional, systematic mutation set PMID:36192463
- UTP21: conditional, systematic mutation set PMID:36192463
- UTP23: conditional, systematic mutation set PMID:36192463
- UTP25: conditional, systematic mutation set PMID:36192463
- UTP4: conditional, systematic mutation set PMID:36192463
- UTP5: conditional, systematic mutation set PMID:36192463
- UTP9: conditional, systematic mutation set PMID:36192463
- VAS1: conditional, systematic mutation set PMID:36192463
- VHT1: conditional, systematic mutation set PMID:36192463
- VRG4: conditional, systematic mutation set PMID:36192463
- WBP1: conditional, systematic mutation set PMID:36192463
- WRS1 (tryptophan--tRNA ligase WRS1): conditional, systematic mutation set PMID:36192463
- YAE1: conditional, systematic mutation set PMID:36192463
- YBR190W: conditional, systematic mutation set PMID:36192463
- YHC1: conditional, systematic mutation set PMID:36192463
- YIF1: conditional, systematic mutation set PMID:36192463
- YIP1: conditional, systematic mutation set PMID:36192463
- YJU2: conditional, systematic mutation set PMID:36192463
- YKT6: conditional, systematic mutation set PMID:36192463
- YRB1: conditional, systematic mutation set PMID:36192463
- YTM1: conditional, systematic mutation set PMID:36192463
